Organism: Sus scrofa
Source: Gene Ontology annotations
Aspect: biological process
Evidence codes: IBA biological aspect of ancestor; IEA electronic annotation

Genes annotated directly (2):
- B3GALT6 (beta-1,3-galactosyltransferase 6): involved in, IBA; IEA
- UGDH (UDP-glucose 6-dehydrogenase): involved in, IBA; IEA

Genes annotated directly: involved in, IEA (11):
HEXA, HS3ST3B1, HS3ST2, TGDS, UXS1, HS3ST3A1, PXYLP1, EXT1, HS3ST1, B3GAT3, B4GALT7

Further genes annotated to more specific terms (4):
- ABCC5 (ATP binding cassette subfamily C member 5)
- HAS1 (hyaluronan synthase 1)
- HAS2 (hyaluronan synthase 2)
- HAS3 (hyaluronan synthase 3)

GO term: glycosaminoglycan biosynthetic process
The chemical reactions and pathways resulting in the formation of glycosaminoglycans, any one of a group of linear polysaccharides composed of repeating disaccharide units.
Identifier: GO:0006024
Synonyms: glycosaminoglycan anabolism; glycosaminoglycan biosynthesis; glycosaminoglycan formation; glycosaminoglycan synthesis
Parent terms: is a aminoglycan biosynthetic process; is a glycosaminoglycan metabolic process
Child terms with annotated genes: hyaluronan biosynthetic process (4)
